Organism: Mus musculus
Source: miEAA, miRTarBase mature

microRNAs (1):
- mmu-miR-24-3p

microRNA set: Tspyl4
